# PMC5189935-pmed.1002201.s013.xlsx-HR HER2- Amplification-6P12 1 ERBB2

Organism: Homo sapiens
Source: Enrichr library Rummagene kinases
Set type: gene sets mined from supplementary tables of open-access papers
Resource: https://rummagene.com/

Genes (9):
BMP5, DST, GFRAL, HCRTR2, HMGCLL1, LRRC1, MLIP, SACK1B, TINAG

Study: PMC5189935
